GO0048048 embryonic eye morphogenesis
Homo sapiens, miEAA, miRWalk GO mature

microRNAs (11):
- hsa-miR-124-3p
- hsa-miR-16-2-3p
- hsa-miR-182-5p
- hsa-miR-320a-3p
- hsa-miR-320c
- hsa-miR-335-5p
- hsa-miR-484
- hsa-miR-7-5p
- hsa-miR-769-3p
- hsa-miR-9-5p
- hsa-miR-92a-3p
